# Complete duplication of thumb phalanx

Organism: Homo sapiens
Source: Human Phenotype Ontology gene annotations

A complete duplication affecting one or more of the phalanges of the thumb. As opposed to a partial duplication were there is still a variable degree of fusion between the duplicated bones, a complete duplication leads to two separate bones appearing side to side (radio-ulnar axis) as seen on x-rays. A duplication leading to an accessory bone appearing in the proximo-distal axis on x-rays, this is actually a different entity called a Pseudoepiphyses (see according terms) sometimes also referred to as Hyperphalangism.

Genes with this phenotype in their diseases (8):
- BCOR (BCL6 corepressor): Microphthalmia, Lenz type (ORPHA:568, frequent)
- ESCO2 (establishment of sister chromatid cohesion N-acetyltransferase 2): Roberts syndrome (ORPHA:3103, very frequent)
- FANCA (FA complementation group A): Fanconi anemia complementation group A (OMIM:227650)
- FANCC (FA complementation group C): Fanconi anemia complementation group C (OMIM:227645)
- FANCD2 (FA complementation group D2): Fanconi anemia complementation group D2 (OMIM:227646)
- FANCE (FA complementation group E): Fanconi anemia complementation group E (OMIM:600901)
- NAA10 (N-alpha-acetyltransferase 10, NatA catalytic subunit): Microphthalmia, Lenz type (ORPHA:568, frequent)
- SHMT2 (serine hydroxymethyltransferase 2): neurodevelopmental disorder with cardiomyopathy, spasticity, and brain abnormalities (OMIM:619121, 1/5)

Further genes annotated to more specific terms (5):
BMPR1B CHSY1 GDF5 GeneID:105804841 RAB23

Identifier: HP:0009943
Synonyms: Complete duplication of the phalanges of the thumb; Complete duplication of thumb bones; Digitalization of thumb; Digitalization of thumbs
Parent terms: is a Duplication of thumb phalanx; is a Complete duplication of phalanx of hand
Child terms with annotated genes: Complete duplication of distal phalanx of the thumb (3); Complete duplication of proximal phalanx of the thumb (2)
